Organism: Homo sapiens
Source: Gene Ontology annotations
Aspect: molecular function
Evidence codes: EXP inferred from experiment; IEA electronic annotation

Genes annotated directly (3):
- PNPLA4 (patatin like domain 4, phospholipase and triacylglycerol lipase): enables, IEA
- LIPE (lipase E, hormone sensitive type): enables, EXP PMID:15955102; IEA
- PNLIP (pancreatic lipase): enables, EXP PMID:10769148; IEA

GO term: all-trans-retinyl-palmitate hydrolase, all-trans-retinol forming activity
Catalysis of the reaction: all-trans-retinyl palmitate + H2O = all-trans-retinol + H+ + palmitate.
Identifier: GO:0047376
Parent terms: is a retinyl-palmitate esterase activity
